# FGF10

Organism: Homo sapiens
Source: Harmonizome dataset Pathway Commons Protein-Protein Interactions
Set type: interacting protein
Association: protein-protein associations from low-throughput or high-throughput protein-protein interaction data
Measurement: association by data aggregation

fibroblast growth factor 10. The protein encoded by this gene is a member of the fibroblast growth factor (FGF) family. FGF family members possess broad mitogenic and cell survival activities, and are involved in a variety of biological processes, including embryonic development, cell growth, morphogenesis, tissue repair, tumor growth and invasion. This protein exhibits mitogenic activity for keratinizing epidermal cells, but essentially no activity for fibroblasts, which is similar to the biological activity of FGF7. Studies of the mouse homolog of suggested that this gene is required for embryonic epidermal morphogenesis including brain development, lung morphogenesis, and initiation of lim bud formation. This gene is also implicated to be a primary factor in the process of wound healing. [provided by RefSeq, Jul 2008] (NCBI Entrez Gene Database, 2255)

Genes (148):
- GNG12 (G protein subunit gamma 12)
- IGHG4 (immunoglobulin heavy constant gamma 4 (G4m marker))
- PDPK1 (3-phosphoinositide dependent protein kinase 1)
- BTK (Bruton tyrosine kinase)
- PIP5K1A (phosphatidylinositol-4-phosphate 5-kinase type 1 alpha)
- HRAS (HRas proto-oncogene, GTPase)
- GNG4 (G protein subunit gamma 4)
- FGFR2 (fibroblast growth factor receptor 2)
- PIK3CA (phosphatidylinositol-4,5-bisphosphate 3-kinase catalytic subunit alpha)
- LCP2 (lymphocyte cytosolic protein 2)
- BAIAP2 (BAR/IMD domain containing adaptor protein 2)
- NRAS (NRAS proto-oncogene, GTPase)
- LCK (LCK proto-oncogene, Src family tyrosine kinase)
- WASF2 (WASP family member 2)
- MAPK1 (mitogen-activated protein kinase 1)
- GNG8 (G protein subunit gamma 8)
- VAV2 (vav guanine nucleotide exchange factor 2)
- AXL (AXL receptor tyrosine kinase)
- AKT3 (AKT serine/threonine kinase 3)
- PIK3R1 (phosphoinositide-3-kinase regulatory subunit 1)
- KITLG (KIT ligand)
- CUX1 (cut like homeobox 1)
- SHC1 (SHC adaptor protein 1)
- KLRD1 (killer cell lectin like receptor D1)
- ERBB4 (erb-b2 receptor tyrosine kinase 4)
- PIK3AP1 (phosphoinositide-3-kinase adaptor protein 1)
- SYK (spleen associated tyrosine kinase)
- PTPN11 (protein tyrosine phosphatase non-receptor type 11)
- CD86 (CD86 molecule)
- TYROBP (transmembrane immune signaling adaptor TYROBP)
- LAT (linker for activation of T cells)
- TRAT1 (T cell receptor associated transmembrane adaptor 1)
- ZMYM2 (zinc finger MYM-type containing 2)
- PIK3R3 (phosphoinositide-3-kinase regulatory subunit 3)
- GNG10 (G protein subunit gamma 10)
- ERBB2 (erb-b2 receptor tyrosine kinase 2)
- CD19 (CD19 molecule)
- FCGR2A (Fc gamma receptor IIa)
- FYN (FYN proto-oncogene, Src family tyrosine kinase)
- CD3G (CD3 gamma subunit of T-cell receptor complex)
- HBEGF (heparin binding EGF like growth factor)
- MYO18A (myosin XVIIIA)
- IGLC3 (immunoglobulin lambda constant 3 (Kern-Oz+ marker))
- CD28 (CD28 molecule)
- GNG7 (G protein subunit gamma 7)
- ITK (IL2 inducible T cell kinase)
- IGLC6 (immunoglobulin lambda constant 6)
- ABI1 (abl interactor 1)
- KLB (klotho beta)
- VAV1 (vav guanine nucleotide exchange factor 1)
- SOS1 (SOS Ras/Rac guanine nucleotide exchange factor 1)
- GAB1 (GRB2 associated binding protein 1)
- CEP43 (centrosomal protein 43)
- GNGT1 (G protein subunit gamma transducin 1)
- PLCG2 (phospholipase C gamma 2)
- PDGFRA (platelet derived growth factor receptor alpha)
- EREG (epiregulin)
- PDGFA (platelet derived growth factor subunit A)
- AKT1 (AKT serine/threonine kinase 1)
- CD80 (CD80 molecule)
- GNG11 (G protein subunit gamma 11)
- FGF19 (fibroblast growth factor 19)
- KRAS (KRas proto-oncogene, GTPase)
- WASF1 (WASP family member 1)
- CPSF6 (cleavage and polyadenylation specific factor 6)
- IGHG3 (immunoglobulin heavy constant gamma 3 (G3m marker))
- CDC37 (cell division cycle 37, HSP90 cochaperone)
- IRS2 (insulin receptor substrate 2)
- BTC (betacellulin)
- KIT (KIT proto-oncogene, receptor tyrosine kinase)
- FCGR1A (Fc gamma receptor Ia)
- B2M (beta-2-microglobulin)
- HLA-E (major histocompatibility complex, class I, E)
- FRS2 (fibroblast growth factor receptor substrate 2)
- GNB5 (G protein subunit beta 5)
- TRIM24 (tripartite motif containing 24)
- NCKAP1 (NCK associated protein 1)
- GNB3 (G protein subunit beta 3)
- KL (klotho)
- FRS3 (fibroblast growth factor receptor substrate 3)
- AKT2 (AKT serine/threonine kinase 2)
- KLRC2 (killer cell lectin like receptor C2)
- PIP5K1B (phosphatidylinositol-4-phosphate 5-kinase type 1 beta)
- CNTRL (centriolin)
- LRRFIP1 (LRR binding FLII interacting protein 1)
- GNG5 (G protein subunit gamma 5)
- VAV3 (vav guanine nucleotide exchange factor 3)
- KDR (kinase insert domain receptor)
- CD247 (CD247 molecule)
- IGKC (immunoglobulin kappa constant)
- FCGR3A (Fc gamma receptor IIIa)
- NRG2 (neuregulin 2)
- FGFR3 (fibroblast growth factor receptor 3)
- RAC1 (Rac family small GTPase 1)
- POMC (proopiomelanocortin)
- GRB2 (growth factor receptor bound protein 2)
- VEGFA (vascular endothelial growth factor A)
- FGFBP1 (fibroblast growth factor binding protein 1)
- FGFR1OP2 (FGFR1 oncogene partner 2)
- GNB2 (G protein subunit beta 2)
- GNGT2 (G protein subunit gamma transducin 2)
- PIK3CB (phosphatidylinositol-4,5-bisphosphate 3-kinase catalytic subunit beta)
- CYFIP2 (cytoplasmic FMR1 interacting protein 2)
- LAT2 (linker for activation of T cells family member 2)
- GNG3 (G protein subunit gamma 3)
- KLRK1 (killer cell lectin like receptor K1)
- TEC (tec protein tyrosine kinase)
- GNB1 (G protein subunit beta 1)
- HSP90AA1 (heat shock protein 90 alpha family class A member 1)
- SH2D2A (SH2 domain containing 2A)
- ERBB3 (erb-b2 receptor tyrosine kinase 3)
- PIK3R2 (phosphoinositide-3-kinase regulatory subunit 2)
- IGLC1 (immunoglobulin lambda constant 1)
- TXK (TXK tyrosine kinase)
- PLCG1 (phospholipase C gamma 1)
- FGFR4 (fibroblast growth factor receptor 4)
- IGLC2 (immunoglobulin lambda constant 2)
- GNB4 (G protein subunit beta 4)
- EGFR (epidermal growth factor receptor)
- BRK1 (BRICK1 subunit of SCAR/WAVE actin nucleating complex)
- MAPK3 (mitogen-activated protein kinase 3)
- PIK3R6 (phosphoinositide-3-kinase regulatory subunit 6)
- IGHG1 (immunoglobulin heavy constant gamma 1 (G1m marker))
- PDGFRB (platelet derived growth factor receptor beta)
- IGKV1-5 (immunoglobulin kappa variable 1-5)
- SRC (SRC proto-oncogene, non-receptor tyrosine kinase)
- GAB2 (GRB2 associated binding protein 2)
- WASF3 (WASP family member 3)
- PIK3CG (phosphatidylinositol-4,5-bisphosphate 3-kinase catalytic subunit gamma)
- BCR (BCR activator of RhoGEF and GTPase)
- GNG13 (G protein subunit gamma 13)
- NRG4 (neuregulin 4)
- NRG1 (neuregulin 1)
- IGHG2 (immunoglobulin heavy constant gamma 2 (G2m marker))
- TREM2 (triggering receptor expressed on myeloid cells 2)
- IGKV4-1 (immunoglobulin kappa variable 4-1)
- EGF (epidermal growth factor)
- GRAP2 (GRB2 related adaptor protein 2)
- ABI2 (abl interactor 2)
- FGFR1 (fibroblast growth factor receptor 1)
- GNG2 (G protein subunit gamma 2)
- PIK3R5 (phosphoinositide-3-kinase regulatory subunit 5)
- PIK3CD (phosphatidylinositol-4,5-bisphosphate 3-kinase catalytic subunit delta)
- IRS1 (insulin receptor substrate 1)
- PIP5K1C (phosphatidylinositol-4-phosphate 5-kinase type 1 gamma)
- NRG3 (neuregulin 3)
- RHOA (ras homolog family member A)
- PDGFB (platelet derived growth factor subunit B)

Link: http://www.ncbi.nlm.nih.gov/gene/2255
